# brush border membrane

Organism: Xenopus laevis
Source: Gene Ontology annotations
Aspect: cellular component
Evidence codes: ISS sequence or structural similarity

The portion of the plasma membrane surrounding the brush border.

Genes annotated directly (3):
- cybrd1.L (cytochrome b reductase 1 L homeolog): located in, ISS
- slc20a2.L (solute carrier family 20 (phosphate transporter), member 2 L homeolog): located in, ISS
- slc60a2.S (solute carrier family 60 member 2 S homeolog): located in, ISS

Identifier: GO:0031526
Parent terms: is a cell projection membrane; part of brush border; part of apical plasma membrane
